carbohydrate binding (GO:0030246)
Mus musculus, miEAA, GO Annotations indirect mature

microRNAs (106):
- mmu-miR-704
- mmu-miR-302a-3p
- mmu-miR-150-5p
- mmu-miR-466p-5p
- mmu-miR-10b-5p
- mmu-miR-302b-3p
- mmu-miR-297c-5p
- mmu-miR-3064-5p
- mmu-miR-1187
- mmu-miR-712-5p
- mmu-miR-3470a
- mmu-miR-466i-3p
- mmu-miR-3064-3p
- mmu-miR-218-5p
- mmu-miR-669c-3p
- mmu-miR-3109-3p
- mmu-miR-3075-5p
- mmu-miR-377-3p
- mmu-miR-324-3p
- mmu-miR-155-5p
- mmu-miR-539-3p
- mmu-miR-302d-3p
- mmu-miR-743a-3p
- mmu-miR-297b-5p
- mmu-miR-374c-5p
- mmu-miR-10a-5p
- mmu-miR-743b-3p
- mmu-miR-532-3p
- mmu-miR-126a-5p
- mmu-miR-466k
- mmu-miR-129-5p
- mmu-miR-3473d
- mmu-miR-466f-3p
- mmu-miR-3073a-5p
- mmu-miR-136-5p
- mmu-miR-297a-5p
- mmu-miR-1950
- mmu-miR-9-5p
- mmu-miR-466o-5p
- mmu-miR-466i-5p
- mmu-miR-342-3p
- mmu-miR-3473c
- mmu-miR-5135
- mmu-miR-143-3p
- mmu-miR-466a-5p
- mmu-let-7b-5p
- mmu-miR-6920-5p
- mmu-miR-362-3p
- mmu-miR-186-5p
- mmu-miR-129-1-3p
- mmu-miR-3062-5p
- mmu-miR-340-5p
- mmu-miR-294-3p
- mmu-miR-804
- mmu-miR-3085-3p
- mmu-miR-709
- mmu-miR-1930-5p
- mmu-miR-129-2-3p
- mmu-miR-1195
- mmu-miR-1903
- mmu-miR-149-5p
- mmu-miR-3082-5p
- mmu-miR-3059-5p
- mmu-miR-741-3p
- mmu-miR-706
- mmu-miR-665-3p
- mmu-miR-5101
- mmu-miR-466d-5p
- mmu-miR-295-3p
- mmu-miR-3967
- mmu-miR-466l-5p
- mmu-miR-466c-5p
- mmu-miR-466q
- mmu-miR-105
- mmu-miR-298-5p
- mmu-miR-466b-5p
- mmu-miR-467f
- mmu-miR-1199-5p
- mmu-miR-190a-5p
- mmu-miR-448-5p
- mmu-miR-431-5p
- mmu-miR-433-3p
- mmu-miR-329-3p
- mmu-miR-124-3p
- mmu-miR-3072-3p
- mmu-miR-34b-5p
- mmu-miR-3087-3p
- mmu-miR-301b-3p
- mmu-miR-541-5p
- mmu-miR-466e-5p
- mmu-miR-876-5p
- mmu-miR-1224-5p
- mmu-miR-139-5p
- mmu-miR-291a-3p
- mmu-miR-1896
- mmu-miR-692
- mmu-miR-1905
- mmu-miR-693-3p
- mmu-miR-455-5p
- mmu-miR-674-5p
- mmu-miR-470-5p
- mmu-miR-3089-5p
- mmu-miR-669e-5p
- mmu-miR-381-3p
- mmu-miR-5127
- mmu-miR-339-5p
